Transcription factor: TP53 (tumor protein p53)
Species: Homo sapiens
Database: ChEA3 tissue library, skin
Content: genes co-expressed with the factor in samples of this tissue

Co-expressed genes (300):
APEX1, PHGDH, BANF1, ANKS6, NIPSNAP1, SNRPA, MDH2, G6PC3, ERI3, PRDX2, SLC25A1, RTL8A, TEDC2, PELP1, COX4I1, OTUB1, MAD2L2, MCRS1, TRAPPC1, CDT1, RNPS1, BCL2L12, MPP2, APEX2, TIMM17B,
EHMT2, PPRC1, POLD1, TONSL, MRPL2, DNAAF5, NUP93, NDUFS8, MRPL4, NDUFB10, MYBL2, AHCY, ATP5MC1, POLD2, HDAC3, NUTF2, TRIM28, NDUFA7, ATP5MC2, ZMYM3, CHTF18, TCOF1, DPF2, PGD, LAMTOR1,
MCM5, TUFM, BACC1, MRPS2, WDR54, TPI1, SLX1B, MEA1, CDCA5, TMEM258, DCTPP1, ACD, SNRPF, MPV17L2, PCSK9, SNRPD3, MCM2, ORC1, MDK, RPLP1, POLR2G, SHMT2, TECR, ATIC, NDUFB9,
ERVMER34-1, PPP1CA, PRMT1, CAD, USP11, UQCC2, PRR13, AAAS, OGDHL, DYNC2I2, AIMP2, EIF6, RANGRF, RNASEH2A, RNF167, PSME1, TRAP1, TJAP1, GET3, WDR5, DYNLRB1, TUBG1, PSMC4, TCEA2, TOMM40,
HCFC1, PKMYT1, HDHD5, RPS3, TEAD4, ERAL1, DNTTIP1, SLC25A5, MT-CO2, RUVBL2, SMARCB1, NELFA, SNU13, MTHFD1, GOT2, RPL8, SEPHS1, SPINDOC, TMEM9, RHBDD3, CPNE1, TCF3, ERCC2, PRDX5, ANKRD13B,
PSMC5, MCM7, DHCR7, RNF5, EIF3K, MCM3, PFAS, PARD6A, ARID3B, ADSL, SNRPN, MPI, ALDOA, TIMCC, NAXE, RUVBL1, NOP2, ATP5F1B, COASY, DPM2, ISG20L2, AARSD1, THOC6, DAXX, NDUFA8,
SSTR5, STOML2, CNN2, SLC37A4, FPGS, AP1M2, AURKB, UBE2V1, NOLC1, SAMD1, NTMT1, TAF6, UBAC1, LAS1L, SNRPC, TK1, NUP62, SF3A2, CCNE1, RIMS4, PCNA, ILF2, PMF1, MEN1, RPS16,
ENO1, SF3B5, GEMIN4, RFC2, CBS, CIAO2B, CDK4, SLC35A4, CARHSP1, HSD17B10, PAFAH1B3, LAMTOR2, PRKAR1B, MRPL37, C19orf53, PSMB7, NUP85, ZNF488, ECH1, SOX12, LMNB2, SNRPB, DGUOK, COX6A1, CIAPIN1,
TNNI3, SSRP1, TWNK, NME1, C16orf96, GTF3C5, GAPDH, POLR1C, XRCC1, NLRP2, LMAN2L, CCDC86, NOB1, DDX41, NDUFA3, UCKL1, POLR3K, FGFR4, NABP2, RCC1, TXN2, AIFM1, RPP21, UBE2L6, CKS1B,
MED22, RPAP1, EEF1A2, NOC4L, COA4, ECHS1, DPCD, NOP16, PRSS44P, RECQL4, NDOR1, CDK16, SNRPD2, CNGA4, FLOT2, TRAPPC2L, GOT1, LIG1, PSMB2, LLGL1, POLR2I, RBM4, PGAP2, CPSF7, CTD-2587H24.4,
POLR2H, PSMB5, HNRNPAB, ISYNA1, LSM2, EBNA1BP2, CARM1, LDOC1, PPM1G, CACNG5, SYNGR4, MRPS18A, UQCR10, TROAP, WDR18, TM9SF4, ADD2, RNF26, ARL2, UTP4, SMYD5, EIF4EBP1, NCAPD2, ELP5, RAC3,
SCAMP5, NSFL1C, ARAF, PIGS, NUP188, TESMIN, SIGMAR1, MIF, UBB, COPZ1, BEX3, VRTN, PPCDC, HMBS, SPOUT1, ROMO1, ADISSP, AGBL5, RASL11B, H3P6, TUBB, PTGES2, PHB1, USP39, UBE2O
